Factor: Upf1 (Upf1 RNA helicase)
Species: Drosophila melanogaster
Database: ChIP-Atlas target genes
Method: ChIP-seq peaks within 1 kb of the transcription start site, averaged over public experiments; at most 1,000 genes are listed

Genes ranked by mean peak score (172):
ORY CG12581 Ubi-p63E alpha-Man-IIb Dek Nplp2 CG43711 CG17698 Act42A JYalpha CG46398 Xbp1 dbe PNUTS Maf1 CG43290 His2B:CG33868 His2A:CG33865 His2A:CG33862 His2A:CG33850 His2A:CG33847 His2A:CG33844 His2A:CG33841 His2A:CG33838 His2A:CG33835
His2A:CG33832 capt Tango14 TM4SF RpL41 NaCP60E Uba1 Mitf CG14907 Mettl4 Thor RpL13 Ccz1 RpS11 Tctp CG1142 gol RpL13A Act5C RpS26 RpS9 CG3408 Idgf6 awd RpLP1
CG1896 CG13690 CG11885 alphaTub84D RpL23A Npc2b brat ana2 MrgBP Ggamma1 CG13751 CG11360 Snx17 RpL38 SdhC Tapdelta Src64B HDAC1 bic 14-3-3epsilon Rm62 RpL36A IP3K2 CCDC53 RpL27A
Gs1l LeuRS-m Dhc64C RpS23 CG42747 baf Cka rempA Tspo RpS2 RpL5 RpL21 Hmg-2 Dref Rab11 CG13692 His2B:CG33910 His2B:CG33902 His2B:CG17949 His1:CG33813 His1:CG31617 CG13694 Rpi RpS3A CG2225
CG3842 CG14411 CG7255 CNBP CG8777 Ctu1 CG7900 CG3788 pit RpL34b Fadd CG8132 CG34117 lig eEF1beta Usp10 CG6426 CG17977 dati Ppn crc RpLP2 Hsc70-4 Sem1 Lk6
CG11883 CG1092 Pcd Naa40 His2B:CG33908 His2B:CG33906 His2B:CG33900 His2B:CG33888 His2B:CG33886 His2B:CG33884 His2B:CG33880 His2B:CG33878 His2B:CG33870 His1:CG33864 His1:CG33849 His1:CG33846 His1:CG33843 His1:CG33840 His1:CG33837 His1:CG33801 CG18731 HGTX CG9752 Arms RpS3
Nubpl CG8858 CG6785 CG6770 eEF1alpha1 Swip-1 EMC5 CG12502 Bka CG10543 Pep CG1344 kune RpS19a CG34417 Psc RpL24 SteXh:CG42398 RpL37-1 Trx2 Non2 COX4
